GO term: DNA helicase activity
Species: Homo sapiens
Database: Gene Ontology annotations
Description: Unwinding of a DNA helix, driven by ATP hydrolysis.
Identifier: GO:0003678
Synonyms: ATP-dependent DNA helicase activity
Parent terms: is a helicase activity; is a ATP-dependent activity, acting on DNA
Child terms with annotated genes: four-way junction helicase activity (7); single-stranded DNA helicase activity (22); double-stranded DNA helicase activity (3); 3'-5' DNA helicase activity (21); 5'-3' DNA helicase activity (11); forked DNA-dependent helicase activity (2)
Aspect: molecular function
Evidence codes: IBA biological aspect of ancestor; IDA direct assay; IEA electronic annotation; IMP mutant phenotype; ISS sequence or structural similarity; NAS non-traceable author statement; TAS traceable author statement

Genes annotated directly (31):
- WRN (WRN RecQ like helicase): enables, IMP PMID:10871376; IDA PMID:12181313; IDA PMID:12944467; IDA (occurs in chromosome, telomeric region; part of telomeric D-loop disassembly) PMID:15200954; 4 more
- MCM4 (minichromosome maintenance complex component 4): contributes to, IDA PMID:25661590; IDA PMID:9305914; IEA | enables, IEA
- SETX (senataxin): enables, TAS PMID:17562789
- RECQL5 (RecQ like helicase 5): enables, NAS PMID:10710432; IDA PMID:22013166; TAS PMID:9878247; IEA
- DDX11 (DEAD/H-box helicase 11): enables, IDA PMID:26503245; IEA; IBA
- BRIP1 (BRCA1 interacting DNA helicase 1): enables, NAS PMID:11301010; IEA; IBA
- RAD50 (RAD50 double strand break repair protein): contributes to, IMP PMID:15790808
- BLM (BLM RecQ like helicase): enables, IDA PMID:12181313; IDA PMID:12818200; IDA PMID:17878217; IDA (occurs in chromosome, telomeric region; has input 8-hydroxy-2'-deoxyguanosine; part of telomeric D-loop disassembly) PMID:19734539; 4 more
- FBH1 (F-box DNA helicase 1): enables, IDA PMID:19736316; IMP PMID:23361013; IEA
- G3BP1 (G3BP stress granule assembly factor 1): enables, IDA PMID:9889278; TAS PMID:9889278; IEA; IBA
- MRE11 (MRE11 double strand break repair nuclease): contributes to, IMP PMID:15790808
- RUVBL2 (RuvB like AAA ATPase 2): enables, TAS PMID:10428817; IDA PMID:10524211; IEA; IBA
- POLQ (DNA polymerase theta): enables, IDA PMID:36455556; IEA
- MCM7 (minichromosome maintenance complex component 7): contributes to, IDA PMID:25661590; IDA PMID:9305914; IEA | enables, IEA
- MCM2 (minichromosome maintenance complex component 2): contributes to, IEA | enables, IEA
- RTEL1 (regulator of telomere elongation helicase 1): enables, IMP PMID:18957201; TAS; IEA; IBA; 1 more
- DHX9 (DExH-box helicase 9): enables, IMP PMID:12711669; TAS PMID:9111062
- IGHMBP2 (immunoglobulin mu DNA binding protein 2): enables, TAS PMID:8349627
- RECQL (RecQ like helicase): enables, IDA PMID:11562355; TAS PMID:7527136; TAS PMID:7961977
- RUVBL1 (RuvB like AAA ATPase 1): enables, IDA PMID:9843967; IEA; IBA
- HFM1 (helicase for meiosis 1): enables, IBA
- DHX30 (DExH-box helicase 30): enables, IBA
- DDX3X (DEAD-box helicase 3 X-linked): enables, IDA PMID:21589879
- SUPV3L1 (Suv3 like RNA helicase): enables, IMP PMID:12466530
- XRCC6 (X-ray repair cross complementing 6): enables, IDA PMID:9368068; IEA
- CHD1L (chromodomain helicase DNA binding protein 1 like): enables, TAS PMID:19661379; IEA
- DHX36 (DEAH-box helicase 36): enables, IDA PMID:16150737; IDA PMID:18842585; IDA PMID:25579584; IEA; 1 more
- DNA2 (DNA replication helicase/nuclease 2): enables, IDA PMID:16595800
- MCM9 (minichromosome maintenance 9 homologous recombination repair factor): enables, IMP PMID:26300262
- XRCC5 (X-ray repair cross complementing 5): enables, TAS PMID:7957065; IEA
- MCM6 (minichromosome maintenance complex component 6): contributes to, IDA PMID:25661590; IDA PMID:9305914; IEA | enables, IEA

Genes annotated directly: enables, IEA; IBA (4):
DDX11L8, DDX12P, ERCC2, TWNK

Genes annotated directly: enables, IEA (9):
- CHD8 (chromodomain helicase DNA binding protein 8)
- ERCC3 (ERCC excision repair 3, TFIIH core complex helicase subunit)
- ERCC6L (ERCC excision repair 6 like DNA helicase)
- HELB (DNA helicase B)
- MCM3 (minichromosome maintenance complex component 3)
- MCM5 (minichromosome maintenance complex component 5)
- NAV2 (neuron navigator 2)
- PIF1 (PIF1 5'-to-3' DNA helicase)
- RECQL4 (RecQ like helicase 4)

Shown not to apply (3):
- DNA2 : enables, IDA PMID:16595799
- ERCC6 (ERCC excision repair 6, chromatin remodeling factor): enables, IDA PMID:8999876
- ZRANB3 (zinc finger RANBP2-type containing 3): enables, IDA PMID:21078962

Complexes and other annotated entities (7):
- General transcription factor TFIIF complex: enables, IDA PMID:2477704
- Ku70:Ku80 complex: enables, NAS PMID:9362500
- MBD2/NuRD nucleosome remodeling and deacetylase complex: enables, IDA PMID:9790534
- MBD3/NuRD nucleosome remodeling and deacetylase complex: enables, NAS PMID:9790534
- MCM complex: enables, NAS PMID:30069701
- MCM8-MCM9 DNA helicase complex: enables, IDA PMID:26300262
- Mitochondrial degradosome complex: enables, IDA PMID:19509288

Further genes annotated to more specific terms (15):
- RFC2 (replication factor C subunit 2)
- ASCC3 (activating signal cointegrator 1 complex subunit 3)
- UPF1 (UPF1 RNA helicase and ATPase)
- HELQ (helicase, POLQ like)
- SMARCAL1 (SNF2 related chromatin remodeling annealing helicase 1)
- RFC3 (replication factor C subunit 3)
- CHTF18 (chromosome transmission fidelity factor 18)
- MCM8 (minichromosome maintenance 8 homologous recombination repair factor)
- WRNIP1 (WRN helicase interacting protein 1)
- ZGRF1 (zinc finger GRF-type containing 1)
- RFC4 (replication factor C subunit 4)
- DSCC1 (DNA replication and sister chromatid cohesion 1)
- RFC5 (replication factor C subunit 5)
- CHTF8 (chromosome transmission fidelity factor 8)
- FANCM (FA complementation group M)
